Relations of Homo sapiens LIF in MSigDB transcription factor motif sets, through Pathway Commons

LIF has its expression controlled by AR; CBFA2T2; CBFA2T3; CUX1; E2F1; ETS1; ETS2; FOXO4; GATA4; GFI1; HMGA1; IRF1; IRF2; IRF7; MAZ; MEF2A; NKX2-1; PAX4; PBX1; POU2F1; POU3F1; PTF1A; RUNX1; SPI1; STAT5A.
LIF has its expression controlled by STAT5B; TCF3; VDR.